Organism: Homo sapiens
Source: CellMarker 2.0
Tissue: Undefined
Condition: normal

Marker genes (2):
- CD14 (CD14 molecule): experiment (PMID 34849704)
- PTPRC (protein tyrosine phosphatase receptor type C): reported as CD45; experiment (PMID 34849704)

Cell type: Haematopoietic cell, Undefined
Cell Ontology: CL:0000988
Papers: Vascular repair and regeneration in cardiometabolic diseases. European heart journal 2021 (PMID 34849704)
